# familial chylomicronemia syndrome

Organism: Homo sapiens
Source: DISEASES (Jensen lab), knowledge channel; confidence from 1 to 5

A familial hyperlipidemia characterized by hypertriglyceridemia and fasting chylomicronemia.

Genes annotated directly (1):
- LPL (lipoprotein lipase): confidence 5, MedlinePlus

Identifier: DOID:0111417
Parent terms: is a familial hyperlipidemia
Child terms with annotated genes: familial lipoprotein lipase deficiency (1)
